# TCF7L1 (transcription factor 7 like 1)

Organism: Homo sapiens
Source: ChEA3, Enrichr query co-occurrence library
Content: the 300 genes that most often appear with the factor in gene lists submitted for enrichment analysis

Co-occurring genes (298):
PXDN, GJA1, LRIG1, ID3, NCOA3, EGR1, BHLHE40, CCND1, COL4A2, TCF7L2, TIMP3, CCN1, HOOK2, PLPP3, AURKB, FGFR1, COL1A1, CCN2, VIM, HHAT, DLEC1, FOS, SFRP1, TNS1, SPARC,
GATD3, FZD7, CXCL12, GLI2, COL4A1, EPAS1, DDR2, COL5A1, THBS1, FZD2, KLF4, SOX9, FGFR2, JUN, ITM2C, NOTCH1, CGNL1, ID1, FN1, TINAGL1, ZFP36L1, MEIS2, COL18A1, FOXC1, TGFBR3,
APOE, NID1, IGFBP3, IGFBP5, VEGFA, CDKN1A, SERPINE2, GLI3, CAV1, IGFBP4, MYLK, GPC4, TXNIP, PALLD, EFNB2, AKAP12, RGMA, SGK1, PBX1, DUSP6, ID2, ADM, VCAN, SULF2, CELSR1,
PKN1, ID4, NFIB, EFEMP1, ETS1, NOTCH3, NELL2, LPAR1, MYL9, TPM1, TGFBI, DPYSL3, AXL, SERPINB8, MLF2, KIT, SFRP2, DPYSL2, DDIT4, TNS3, ZFP36L2, NR2F2, MYO10, PTP4A3, GSN,
PRSS23, GAS1, TGFB2, EGFR, CHEK2, PRKCSH, TAGLN, FZD9, NRP1, LOXL2, CCND2, LTBP1, IGFBP2, PDGFRA, NFIA, HSPG2, IGFBP7, FOXO1, GADD45B, LEF1, RHOB, LAMC1, SOX2, JAG1, BAMBI,
CAVIN1, SMAD3, ZCCHC24, EPHA2, DNPEP, COL5A2, HOOK1, TNC, CTDSP2, NAV2, COL6A2, PRICKLE1, ACTA2, NES, MYC, CALD1, PHLDA1, ITGB5, HTRA1, PDGFRB, AHNAK, WNT5A, SERPINH1, MMP2, SOX4,
PRNP, PIK3R1, EDNRB, CEBPB, SPRY1, FBLN1, SNAI2, SULF1, ETV5, DHRS3, RND3, COL1A2, MGLL, FAT1, NUAK1, EPHA4, DCLK1, NID2, FANCA, ITGA6, DDAH1, ALPL, ACKR3, TSPAN18, ANTXR1,
FSCN1, MRTFA, BMP4, CSRP2, ENC1, FSTL1, PMEPA1, BGN, CXCR4, BMP2, GPRC5B, CITED2, RAI14, NFIX, PXMP2, FLNB, CYP1B1, TEAD1, ZBTB16, MEIS1, MEF2C, DUSP12, ATF3, MFGE8, PTCH1,
OSER1, NDRG1, PODXL, TGFBR2, BCL11A, NXN, WWTR1, CKB, RBPMS, GRB10, FST, HSPB1, CFH, FERMT2, FZD4, PIGU, ABCA1, MME, TFPI, HEY1, RORA, CXCL10, MN1, ZFHX3, SOCS2,
ZMIZ1, SCARA3, SDC4, CDK6, FBN1, SMAD6, F2R, HMGA2, TUBB2A, COL3A1, EFNA2, TGFB1I1, RGS2, MAFB, AUTS2, JUP, LIMA1, SDC2, ADAMTS1, OLFML3, PCDHB16, SMAD7, KDR, ANXA1, GFPT2,
C1D, SMOX, CREB3L1, CCDC80, ARL4C, PDGFC, CNTN1, TUBB2B, TGIF1, SEMA6A, EMP1, TRIB2, IRS1, LGALS1, LAMB1, AMOTL2, MCAM, BMP7, NR2F1, SMIM29, SYNPO, TIMP2, PHGDH, LHFPL6, SLC2A1,
NIBAN1, PTN, ETV1, CLU, IFITM3, LIFR, FLT1, IRS2, SALL2, KLF9, NCOR2, RUNX1T1, TENM4, LTBP4, CDH11, FYN, PTPRF, LIMCH1, MATN2, CSRP1, KIAA1217, VSIG2, FGFR3
